# Cancer stem cell, Undefined, Gastric Cancer

Organism: Homo sapiens
Source: CellMarker 2.0
Tissue: Undefined
Condition: Gastric Cancer

Marker genes (9):
- ABCB1 (ATP binding cassette subfamily B member 1): experiment (PMID 22395309)
- ABCG2 (ATP binding cassette subfamily G member 2 (JR blood group)): experiment (PMID 22395309)
- ALDH1A1 (aldehyde dehydrogenase 1 family member A1): reported as ALDH1; experiment (PMID 25270642)
- CD24 (CD24 molecule): experiment (PMID 25270642)
- CD44 (CD44 molecule (IN blood group)): company (PMID ); experiment (PMID 20737421, 22374783, 22527182, 25270642); review (PMID 21125672, 26516409, 27866420)
- DLL4 (delta like canonical Notch ligand 4): company (PMID )
- LGR5 (leucine rich repeat containing G protein-coupled receptor 5): company (PMID )
- PROM1 (prominin 1): reported as CD133; experiment (PMID 22395309)
- THY1 (Thy-1 cell surface antigen): reported as CD90; experiment (PMID 27633757)

Papers: Establishment of an orthotopic transplantable gastric cancer animal model for studying the immunological effects of new cancer therapeutic modules. Molecular carcinogenesis 2010 (PMID 20737421) | Cancer stem cells: problems for therapy?. The Journal of pathology 2010 (PMID 21125672) | miRNAs expressed differently in cancer stem cells and cancer cells of human gastric cancer cell line MKN-45. Cell biochemistry and function 2012 (PMID 22374783) | Expressions of putative cancer stem cell markers ABCB1, ABCG2, and CD133 are correlated with the degree of differentiation of gastric cancer. Gastric cancer : official journal of the International Gastric Cancer Association 2012 (PMID 22395309) | Suppression of myeloid cell leukemia-1 (Mcl-1) enhances chemotherapy-associated apoptosis in gastric cancer cells. Gastric cancer : official journal of the International Gastric Cancer Association and the Japanese Gastric Cancer Association 2012 (PMID 22527182) | Characterization of sphere -forming cells with stem -like properties from the gastric cancer cell lines MKN45 and SGC7901. Molecular medicine reports 2014 (PMID 25270642) | Therapies targeting cancer stem cells: Current trends and future challenges. World journal of stem cells 2015 (PMID 26516409) | Cancer stem cell marker CD90 inhibits ovarian cancer formation via beta3 integrin. International journal of oncology 2016 (PMID 27633757)
